Organism: Homo sapiens
Source: ChEA3 tissue library, other lower GI
Content: genes co-expressed with the factor in samples of this tissue

Co-expressed genes (300):
AC008132.14, RPGRIP1, RP11-14C10.2, CA15P2, RP11-813P10.2, GALR3, POU4F3, RP11-712B9.5, OR7K1P, BCLAF1P2, RP11-329N22.2, TAS2R38, GS1-388B5.3, OR7E109P, RP11-21C4.5, SGO1P2, MRGPRX4, OOSP2, PPIAL4D, NACAP5, AC015922.5, AC009506.2, RP11-467L19.11, AC111200.7, ZSCAN5C,
RP11-439E19.6, RP11-296O14.1, KATNBL1P2, B3GNT2P1, RP11-544A12.5, TRBV18, RPL7P46, SUMO2P10, C1QL4, FTH1P20, RP11-340I6.5, MTND6P3, TRBV28, BEND2, LRIT2, RP11-763B22.11, NDUFS5P1, ELOBP4, CTD-2017C7.3, ABC7-42418200C9.1, RP11-173A8.2, RP11-54I5.1, RP11-253I19.4, AC002056.3, ZNF75BP,
CT62, PKMP1, EIF3IP1, NACAP8, RPS26P47, RP1-138B7.4, IGSF21, KRT18P52, HMGB2P1, RP11-44M6.3, HNRNPA1P50, AC005086.3, SALL3, FBXW12, RP1-99E18.2, GRAMD4P3, AC004840.8, RP11-388M20.7, CTD-2008P7.5, MIA-RAB4B, TIMM8AP1, RPL21P11, RP11-530N7.2, PRDX2P1, UBQLN4P1,
CCL16, RP3-499B10.3, RP11-529F4.1, LOXHD1, THRSP, RP11-340I6.6, AC013268.3, RP13-122B23.9, IARS2P1, RPS7P7, RP11-715J22.1, UPK3BP1, AC011513.3, TMEM212, GAD2, KRT8P40, RBPJL, RP11-58E21.1, AC005822.1, CNOT6LP1, ACRV1, MTCO3P11, RP11-112N19.1, HNRNPA3P6, RP11-506B6.7,
RBMX2P1, RPL7P6, RP11-274J2.1, TLCD3B, RP11-325P15.1, RP11-538P18.1, KRT18P65, ILF2P1, CCDC74BP1, NLRP11, MTND4P12, OR7E100P, CYP17A1, RPL3P10, AIPL1, RP11-30P6.1, RPS13P2, UBE2CP3, RP11-83A24.1, LLNLR-304A6.2, FMO3, ANKRD20A1, RCVRN, PERM1, TPRX1,
GPR82, SLED1, AC074019.2, PIGCP1, LYPD5, NPM1P39, AC016772.4, KIF18B, PLEKHN1, MOG, METTL16, TMEM78, CAPN8, EID2B, RP1-47A17.1, GARIN1B, CTD-2021A8.3, AC118758.1, FAM241B, EIF4A1P13, ZCWPW2, AC009237.11, WDR88, DMBX1, SRP19,
ASZ1, RP6-218J18.2, PPP3CA, ANKRD55, GOLGA6L3P, CCDC116, RP11-567M21.3, KCNG4, CTC-543D15.1, HSPA8P16, FAM221B, ANKRD18B, SHOX, UPF3AP3, AC005086.1, CMKLR2, HMGB1P31, AC073464.11, CELF5, CTC-232P5.4, ZNF619, MEOX1, AC073109.2, CA15P1, GABRG2,
KRT18P9, GFRAL, RP11-793H13.12, BTBD10P2, IGFL2, AC026150.6, CTD-2651B20.5, SFXN2, ASTL, MIR9-1HG, SLC25A21, AC009133.23, GPX1P1, RP11-570G20.1, ZPR1, OR1J2, ARHGAP42P5, METTL21A, RP11-597G23.1, HMGN1P24, HS3ST4, ATF7IP2, KRT71, GPR4, HNRNPA1P15,
CTB-134H23.3, CROCCP3, OR7E94P, RPS20P14, IDNK, TSPAN10, MRPS17P1, FTO, CYP7A1, CECR2, IL23A, AC073065.3, FABP3, FRG2, GPX3, ZNF322P1, SSTR2, RP11-10G12.2, RP11-49K24.5, RP11-365F18.3, RGS20, C10orf67, FOXB1, CYS1, GTF2IRD1P1,
ZIM3, GAPDHP54, TRIML2, NFKBID, RNASE7, MED28P8, WDR76, CMTM8, RP11-166B2.1, PTGES3L, CYP2C58P, PRR13P5, RHD, IRGM, ALMS1P1, RP11-2I17.1, JAKMIP1, CICP27, NAT10, SLC26A9, ZNF665, CCN6, MOBP, RP11-346I3.2, PCDHB1,
RPSAP11, ST20, UNC13A, PPP1R8P1, FAR2P3, SERAC1, KB-67B5.12, CCL23, LA16C-431H6.6, PNPT1, GGTA2P, ZNF713, IGHVII-20-3, RP11-295P9.2, NIBAN3, CLEC4E, CBFA2T2, ZHX1-C8orf76, METTL2A, HNRNPA1P40, TMEM150C, CLLU1, RBMS2P1, SNTG1, TMEM40,
RP11-195B21.3, PRRG3, DHTKD1, RPL7AP71, ANGPTL7, DDX46, PRXL2C, RP11-43P5.1, FICD, PCDH17, OR51E2, PRB1, GPATCH8, HEPACAM, LYPD4, KLK11, AC025335.1, RPS14P8, FBXO36, AC007016.3, MTO1, RASL10B, CLVS1, GTF2IP11, IAPP

Transcription factor: DMRTC2 (DMRT like family C2)
